Gene set: SW620 LARGE INTESTINE TenPx03
Species: Homo sapiens
Database: Enrichr library CCLE Proteomics 2020
Set type: proteins with high abundance in a cell line or tissue by mass spectrometry
Resource: https://portals.broadinstitute.org/ccle

Genes (155):
USP22, OTUD5, PHYHIPL, TGDS, KARS1, CUBN, GCSAML, MAPK12, TOPAZ1, NKD1, MSH3, DDX19B, HAAO, SLC43A1, KIF26A, MAPKAPK5, ZCCHC7, SLC35A5, PHF6, ZDHHC14, STK33, LCK, ARMCX5, SLC1A5, SEMA6D,
ARHGAP19, UBE3D, TXNIP, RARRES2, TXNL4B, DDX28, MAP6, LONRF2, KYAT1, INTS14, CLRN3, PROX1, OXR1, POLA1, C2CD5, PRMT7, CTC1, IFITM2, ZBBX, CAMSAP3, DNAH11, DUS1L, GJB1, PALD1, PARG,
SYT11, KLHDC3, MON1B, EDC4, APOA2, SORL1, RADX, SULT1B1, NDFIP2, TMEM47, CMIP, DEPDC7, PRRX2, FIG4, CSNK1G3, FMC1, RABL2B, INPP5D, DEPDC1, SLC16A6, CAB39L, PSPH, WDFY2, PRIM1, TERF2,
C19orf44, ACTN2, PEX7, DUS2, RAB20, MNS1, CCDC138, PRIM2, SERPINI1, GABARAPL2, CEP78, LYPD6B, FIBP, TNS3, PCID2, PIWIL2, WWP2, API5, RBM41, DDX12P, HOMER2, TTC12, AKAP7, STK38L, ARHGEF10L,
RBMX2, OTOA, PCBD1, POLR3B, ECSCR, RNLS, CST7, TPPP3, RNF24, PLXNA4, SELP, DCAKD, TIAM2, ADGRG1, ENKD1, MEOX2, MAPK13, CCNL2, SLX4IP, MYO15B, PAH, CYREN, PRLR, USP51, UGT2B17,
ITM2C, NOTUM, SLC38A5, UGT2B7, TFAM, ACVR2A, TRAF5, EEPD1, DNA2, VAC14, ANO1, SLC19A1, LRP5, ANKK1, CCDC82, ETNK2, CSNK1G2, SLC12A5, TFCP2, GINM1, NOB1, RNF128, CFDP1, MCPH1, SYK,
GLS2, TESC, B4GALT2, CERK, EPHA10
